ZNF382 (zinc finger protein 382)
Homo sapiens, ChEA3 tissue library, upper GI

Content: genes co-expressed with the factor in samples of this tissue

Co-expressed genes (300):
SLC35E3, CATSPERG, REXO1L1P, PARP15, SPATA6L, CCDC122, TPH2, CDKL5, IGHVII-30-43, ASB3, METTL21A, USHBP1, TTC7B, NXNL2, CCDC169, PCDHA4, NXPE3, CYSLTR1, ZNF506, KYNU, C5AR2, AC073333.1, HCAR1, C2orf92, MAB21L3,
RP11-574M7.1, ADGRE2, TRAPPC3L, AP002962.1, DDHD1, FAM228B, CNTNAP3B, GNRHR2, KIR3DX1, MCF2L2, INO80C, ITK, OPHN1, HLA-DQA1, CLN5, SCD5, CCDC90B, WDPCP, CCDC144A, ZNF493, LILRB4, RPAP2, CLN3, ZNF471, ZNF333,
EML6, FBXO15, ZNF774, TCAF2, C2CD3, KLRD1, CYP46A1, PUS7L, LIPC, NFX1, C15orf40, MIPOL1, ZBTB8B, MOSPD2, FCRL5, TMEM212, SHISA9, HERC2P4, TPTEP1, ADAM32, GYG2P1, RP11-286N22.8, REL, CTC-543D15.1, CFAP69,
TPRXL, ZC3H11D, CHST12, ABCA9, ARHGAP28, CFAP54, FSIP2, GPR137C, TMEM45A, POTEC, HINFP, ADH4, RP11-749H20.3, FRK, CYP4F8, SLFN12L, ASTN2, MMS22L, RCC2P3, ACBD7, LINC02898, ORAI2, RP11-580J4.1, SGK3, PGBD4,
TMEM91, TRIM73, AP4S1, ZNF549, DOCK8-AS1, ZNF280D, ZNF791, L2HGDH, ACOXL, CACNG8, SKA1, NOPCHAP1, CPT1C, ZNF891, XAF1, HTN1, ADAMTSL3, RPS6KA5, SPINK9, MOGAT3, ZNF556, SEC14L6, GBP4, LYRM7, RHOH,
CHMP1B2P, SPTLC3, INTU, ZNF713, CA5B, OPRD1, SLC24A4, RP11-570J4.2, RP5-1000K24.2, NCMAP, ADIG, SYTL2, NEDD4, PLEKHD1, CYB5R5, ZNF37BP, SRD5A1, SRRM1P2, PAAF1, ZSCAN30, FAM153B, RILPL1, SSTR2, AP003068.18, ZNF665,
EIF4E, PLA2G2C, RP11-118B18.3, AL136097.1, NUDT9, TNFRSF9, HNRNPA1P40, FAM221A, KIF6, KCNV1, TRIM69, ORC6, ETFBKMT, AC009060.1, ZNF714, NDUFA9, TMEM192, GCNT2, HTRA4, CERS5, SLC7A14, TRIM72, CT45A8, SPIB, KPNA5,
CA5A, XRCC2, HMGB1P39, CFAP74, FGF13, A1BG, GRAMD4P3, OR5A1, ATP6V0D2, TOGARAM2, PEAK1, SYT12, NAV3, AC008132.13, FLVCR1, TRPV3, ASB4, USP49, SLC16A10, LPIN1, HELB, DAPK2, RP3-428A13.1, TBC1D8B, MGAT4C,
FRRS1L, RP11-432M8.6, WTIP, NLRP12, LCLAT1, KRTAP4-11, MARK2P10, SAG, SLC25A30, LRRC2, CSN2, ZNHIT3, ACOT11, ZNF793, ZNF483, ABRAXAS1, AC009299.4, AC026248.1, CYP1A2, FAM241A, TIAL1, E2F5, ZNF445, FAM227A, CICP27,
CACNA1A, CCDC30, CNBD2, RP1-76C18.1, ZNF224, ZKSCAN3, RPS12P27, RP11-346D6.4, REXO1L6P, XKR9, AC131056.6, ZNF480, ZNF37A, GOLGA8G, ZBTB8A, RP11-68D16.1, MYO15A, RXFP2, CYCSP4, PAFAH1B2, AC109815.2, TDRD12, OR5AM1P, ZNF383, PCDHGA6,
FBXL18, CTD-2089O24.2, SULT1D1P, PRAMEF15, ATP9B, RP11-460N11.2, SLC25A45, TMEM266, SPP2, MRPS15P1, KIAA1328, ASRGL1, LDHAL6A, RPL23AP56, NME6, FYB2, MMACHC, MROH5, OR51E2, TAF8, RP11-222O23.1, AK6P2, LRRC74B, DNAJB7, GOLGA8EP,
TFPI, ADGRD2, CHST13, SCLY, DFFB, ZNF225, RP1-107N3.2, AC114783.1, PFDN1, MTRNR2L12, EFCAB3, ZNF626, SLC4A1AP, HUNK, HYKK, PSMD9, RP1L1, AP000889.1, CCDC149, PRELID2, RGPD5, SZT2, CTD-2521M24.4, AC008072.1, GPALPP1
